regulation of synaptic vesicle cycle
Homo sapiens, Gene Ontology annotations

Any process that modulates the frequency, rate or extent of the synaptic vesicle cycle.

Identifier: GO:0098693
Parent terms: is a regulation of vesicle-mediated transport
Regulates: regulates synaptic vesicle cycle
Aspect: biological process
Evidence codes: IBA biological aspect of ancestor; IDA direct assay; IEA electronic annotation; IMP mutant phenotype

Genes annotated directly (3):
- DNAJC5 (DnaJ heat shock protein family (Hsp40) member C5): involved in, IBA; IEA
- PLD1 (phospholipase D1): involved in, IDA (occurs in cholinergic synapse) PMID:11752468; IMP (occurs in cholinergic synapse) PMID:11752468
- RAB3B (RAB3B, member RAS oncogene family): involved in, IDA (occurs in dopaminergic synapse; occurs in striatum) PMID:20007772; IMP (occurs in dopaminergic synapse; occurs in striatum) PMID:20007772

Genes annotated directly: involved in, IEA (12):
- BSN (bassoon presynaptic cytomatrix protein)
- SYN1 (synapsin I)
- LPAR1 (lysophosphatidic acid receptor 1)
- SCRN1 (secernin 1)
- PSEN1 (presenilin 1)
- PLS3 (plastin 3)
- CASP3 (caspase 3)
- PRKAR1B (protein kinase cAMP-dependent type I regulatory subunit beta)
- PPP3R1 (protein phosphatase 3 regulatory subunit B, alpha)
- ARHGDIA (Rho GDP dissociation inhibitor alpha)
- C9orf72 (C9orf72-SMCR8 complex subunit)
- RAPGEF4 (Rap guanine nucleotide exchange factor 4)
